ZNF316 (zinc finger protein 316)
Homo sapiens, ChEA3 tissue library, lymphatic

Content: genes co-expressed with the factor in samples of this tissue

Co-expressed genes (300):
CFAP410, ZSWIM8, ING5, FAM86B3P, PPP1R9B, WDR81, MNT, SULT1A3, NEURL4, RP11-574K11.31, CROCCP2, CYP4F29P, RP11-206L10.2, CAPN3, RP11-949J7.8, TMEM102, CDK3, LMNTD2, RP11-763B22.3, ZNF710, E2F4, GFOD3P, ZNF705A, TBC1D14, AGAP4,
MTA1, ZBED1, NUMA1, BAHD1, TRIM41, FBXL19, JRK, CCDC200, RP11-43F13.1, RP11-834C11.7, PDPK1, RBM5, RP11-106M3.2, SLX1B, RP11-195F19.5, AC023908.1, TRIM56, CMTM2, WDTC1, DEXI, RP13-726E6.2, RP11-6L6.2, ADAD2, PCBP2, RP11-291L22.9,
NPPA, GFER, ARIH2, AF011889.5, AGAP10P, MATN1, HCG27, CCDC180, ALKBH6, ZSWIM9, NKX6-2, SMURF1, SLX1A, RP11-141C7.2, AC010547.9, PLA2G15, INCA1, AC005154.7, POM121L9P, RP11-274B21.2, NUDT3, YPEL3, RASA4DP, SH3BP1, AGAP5,
PDPR, GS1-114I9.3, NBPF11, KLRA1P, AC007875.2, CHFR, FAM90A2P, SPNS1, CICP16, CICP4, GAPDHS, R3HDM2, AC009120.3, GRIP2, PPP1R35, RP11-108M9.5, RP11-392E22.5, CSPG4P10, PINK1, GLUD1P3, ALX3, HAUS5, STRIP1, FAM90A1, POLR1HASP,
EIF4ENIF1, L3MBTL2, TMEM265, TEX21P, RP11-402G3.5, FDPSP7, GLUD1P2, CRAMP1, FIGNL2, GPR79P, RP11-402G3.3, AC096579.13, TMEM191A, MRPS31P5, RPS21P4, VASH1, PSPC1P1, FAM231D, AGAP7P, ZNF154, TAF1, ZFP90, SLC71A3P, CATSPERZ, C6orf47,
RP11-307F22.2, AC005779.2, ZNF23, WDR24, TRPC5OS, OR5AH1P, HMGB3P20, CTB-161M19.2, DEFB109B, VPS11, RP11-505K9.4, ABHD16A, GS1-259H13.13, RP5-937E21.8, AC004381.8, BANP, CST13P, LIMD1, CTD-2666L21.1, DEFB109D, SRP54-AS1, ZNF705EP, XX-FW81066F1.2, PDPK2P, PFN1P6,
CXorf51B, TRGV1, HCG22, SDHAP1, BRI3BP, TSSK1B, SSUH2, C16orf82, OR5BK1P, HSFY2, NUPR2, TRIM26BP, MANEAL, FAM238A, H2BC1, TDH, RP3-465N24.5, NBPF12, PGBD4P3, RFPL3S, RP11-723O4.3, C14orf93, RP11-574E24.3, POLDIP2, CD99P1,
FUT4, SULT1A2, CFAP99, GPR162, OR7E47P, RP11-343C2.7, RP11-382B18.5, GS1-600G8.4, INHCAP, ADO, TUBA3C, RP11-23J9.6, RP3-511B24.5, ATP2A1, ZNF518A, CEP164P1, MLYCD, RP11-50E11.2, SMIM2, RP1-172N19.1, KCNQ1, RNF126, RNY4P13, PFN1P3, AC213203.1,
RNASE11, TAS2R1, TOMM40, PDZK1P1, RP11-123K3.4, ZBTB45, CTD-2547E10.6, RP4-777O23.3, ZFTA, OS9, RP13-33H18.1, GJA9, ANKRD20A5P, KRTAP5-2, CTD-2313N18.7, XXBAC-BPG32J3.20, C11orf97, RP11-496H1.1, PPP1R2B, RP11-795F19.5, RP11-303G3.6, RP11-295P9.13, DFFBP1, ENPP7P1, ZCCHC18,
ALG1L2, FAM236A, FAM157A, RP11-84A14.6, CCDC196, RP11-756A22.7, MRPL35P3, GNRHR, RBBP4P2, LRRC37BP1, RP11-128B16.5, RP1-302G2.5, RP1-283E3.4, KIAA1614, RP11-690I21.3, RP11-885B4.2, PPP1R2P1, ATE1OSP, FAM91A3P, ANKRD18CP, ERVK3-1, AC010980.2, MC1R, ADAP2, RP11-6B6.3,
MICE, TRGV2, ZC3H10, PRB3, BRD3OS, BPI, RP11-369J21.13, AC016582.2, RP11-55J15.2, RP11-548K12.8, TPTE, RP11-111F5.5, RP11-113C12.4, RP11-322N21.2, RIOX1, SCN9A, PTCHD3P1, RP11-407P15.1, CCDC179, MPRIP, PAGE2, CSPG4P5, PAGE2B, SPDYE6, RP11-262H14.11,
AC068279.3, CROCC, ZBTB45P1, PFN1P4, CDIPTOSP, PCGF3, OR7E126P, SUGT1P1, RFX4, RP11-434D12.1, THTPA, WEE2, CSPG4P11, CCDC192, BMS1P4, MIPEPP3, PRM2, RPL23AP87, CCDC150P1, PKD1L3, ZNF550, MMP24OS, ADAM7, AC007272.3, GPS2
